TG(22:0/20:2n6/18:2(9Z,12Z))
Homo sapiens, Harmonizome dataset HMDB Metabolites of Enzymes

Link: http://www.hmdb.ca/metabolites/HMDB46691
Set type: metabolite
Association: protein-metabolite associations by manual literature curation
Measurement: association by literature curation

Genes (34):
APOA1 APOA4 APOA5 APOB APOC3 APOE CD36 CEL CES1 CETP CPT1A CPT1B CPT2 DGAT1 DGAT2 LIPA LIPC LIPE LIPF LIPG LPL MGLL MOGAT1 MOGAT2 MOGAT3
MTTP P4HB PLB1 PNLIP PNLIPRP1 PNLIPRP2 PNPLA3 PNPLA4 SLC27A1
